Relations of Homo sapiens CCDC115 in curated interaction databases, through Pathway Commons

CCDC115 interacts with ABI2 (IntAct/BioGRID) [PMID 32296183]; ADGRF3 (BioGRID) [PMID 33961781]; ADGRG5 (BioGRID) [PMID 33961781]; ALK (IntAct/BioGRID) [PMID 35384245]; ALOX15B (IntAct/BioGRID) [PMID 32296183]; ANPEP (BioGRID) [PMID 34709727]; APP (BioGRID) [PMID 21832049]; ATP6AP2 (IntAct/BioGRID) [PMID 26186194, 26496610, 28514442, 33961781]; ATP6V0A1 (BioGRID) [PMID 33961781]; ATP6V0A2 (IntAct/BioGRID) [PMID 28514442, 33961781, 35271311]; ATP6V0A4 (BioGRID) [PMID 33961781]; ATP6V0C (BioGRID) [PMID 33961781]; ATP6V0D1 (IntAct/BioGRID) [PMID 28514442, 33961781]; ATP6V0D2 (IntAct/BioGRID) [PMID 28514442, 33961781]; ATP6V0E1 (IntAct/BioGRID) [PMID 28514442, 33961781]; ATP6V1F (BioGRID) [PMID 35271311]; BZW2 (BioGRID) [PMID 33961781]; C3AR1 (IntAct/BioGRID) [PMID 28514442, 33961781]; C3orf18 (BioGRID) [PMID 33961781]; CANX (IntAct/BioGRID) [PMID 29568061]; CCDC8 (BioGRID) [PMID 31343991]; CDC42 (BioGRID) [PMID 31871319]; CLEC4E (BioGRID) [PMID 34709727]; CLTC (IntAct/BioGRID) [PMID 26496610]; COPB2 (BioGRID) [PMID 35271311].
CCDC115 interacts with COPE (BioGRID) [PMID 35271311]; CSNK2B (IntAct/BioGRID) [PMID 21900206]; DNAJC1 (BioGRID) [PMID 33957083]; DNAJC25 (BioGRID) [PMID 33957083]; FGFR1 (IntAct/BioGRID) [PMID 35384245]; FGFR3 (IntAct/BioGRID) [PMID 35384245]; FKBP8 (BioGRID) [PMID 32877691]; GOLT1B (IntAct/BioGRID) [PMID 26496610]; GPR12 (BioGRID) [PMID 33961781]; HNF4A (BIND) [PMID 14988562]; IGF1R (IntAct/BioGRID) [PMID 35384245]; INSR (IntAct/BioGRID) [PMID 35384245]; KIAA2013 (IntAct/BioGRID) [PMID 28514442]; KIF14 (BioGRID) [PMID 31586073]; LAMP1 (IntAct/BioGRID) [PMID 29568061, 34079125]; LPAR2 (BioGRID) [PMID 33961781]; MICAL1 (BioGRID) [PMID 33961781]; MIS18A (IntAct/BioGRID) [PMID 32296183]; MTUS2 (BioGRID) [PMID 33961781]; MUC1 (IntAct/BioGRID) [PMID 28514442]; NTAQ1 (IntAct/BioGRID) [PMID 32296183]; NTRK3 (IntAct/BioGRID) [PMID 35384245]; OTULINL (BioGRID) [PMID 31056421]; PCDHGC4 (BioGRID) [PMID 33961781]; PLK1 (IntAct/BioGRID) [PMID 21900206].
CCDC115 interacts with PLXDC2 (IntAct/BioGRID) [PMID 28514442, 33961781]; PRC1 (BioGRID) [PMID 31586073]; PRKCZ (IntAct/BioGRID) [PMID 21900206]; PTPN1 (BioGRID) [PMID 32877691]; RAB7A (IntAct/BioGRID) [PMID 26496610]; RAC1 (BioGRID) [PMID 31871319]; RAC2 (BioGRID) [PMID 31871319]; RAC3 (BioGRID) [PMID 31871319]; RARS1 (IntAct/BioGRID) [PMID 32296183, 33961781]; RHOA (BioGRID) [PMID 31871319]; RHOC (BioGRID) [PMID 31871319]; RHOD (BioGRID) [PMID 31871319]; RHOF (BioGRID) [PMID 31871319]; RHOG (BioGRID) [PMID 31871319]; RHOH (BioGRID) [PMID 31871319]; RHOT2 (BioGRID) [PMID 32877691]; RMDN3 (BioGRID) [PMID 32877691]; RNF40 (BioGRID) [PMID 33961781]; SCYL3 (BioGRID) [PMID 33961781]; SEC61B (BioGRID) [PMID 34079125]; SEC63 (BioGRID) [PMID 33957083]; SIDT2 (BioGRID) [PMID 33961781]; SLC25A46 (BioGRID) [PMID 32877691]; ST7 (BioGRID) [PMID 29395067]; TCIRG1 (BioGRID) [PMID 33961781].
CCDC115 interacts with TCTN2 (IntAct/BioGRID) [PMID 26638075]; TCTN3 (IntAct/BioGRID) [PMID 26638075]; TGFA (BioGRID) [PMID 33961781]; TK1 (IntAct/BioGRID) [PMID 21900206]; TMEM17 (IntAct/BioGRID) [PMID 26638075]; TMEM199 (IntAct/BioGRID) [PMID 28514442, 33961781]; TMEM216 (IntAct/BioGRID) [PMID 26638075]; TMEM63C (BioGRID) [PMID 33961781]; TMEM88 (BioGRID) [PMID 33961781]; TMPRSS11B (BioGRID) [PMID 34709727]; TMPRSS2 (BioGRID) [PMID 34709727]; TMPRSS4 (BioGRID) [PMID 34709727]; TMT1A (BioGRID) [PMID 34079125]; TPTE (IntAct/BioGRID) [PMID 27880917]; TSPAN17 (IntAct/BioGRID) [PMID 26186194, 28514442, 33961781]; VAV1 (BioGRID) [PMID 33961781].